Organism: Mus musculus
Source: Enrichr library MGI Mammalian Phenotype 2017
Set type: genes associated with a phenotype

Genes (12):
Elfn1 Fgf22 Kcnma1 Pclo Pip5k1c Syn1 Syn2 Syn3 Synj1 Syt1 Uchl1 Usp14

Gene list: MP:0002916 increased synaptic depression
